Set: PMC5796629 F2
Species: Homo sapiens
Database: Enrichr library PFOCR Pathways 2023
Study: PMC5796629
Set type: genes read from a pathway figure of a published paper
Resource: https://pfocr.wikipathways.org/

Genes (43):
ACOD1, ALB, APOE, BCL2, BECN1, CALB1, CXCL1, CXCL2, CYP3A4, EGFR, EPO, FGF2, FN1, GSN, HTR2A, IGF1, IKBKB, IL18, IL4, MAPK1, MAPK14, MAPK8, MAPT, MPO, NOS1,
NOS2, NOX1, NR4A1, P2RX7, PDE2A, PPARD, PRKCE, PSEN1, PYY, RB1, RHOA, SNCA, SOD2, SRC, TAC1, TLR4, UCP1, VIP
